# congenital disorder of glycosylation Ia

Organism: Xenopus laevis
Source: Alliance of Genome Resources disease annotations
Evidence codes: IEA electronic annotation

A congenital disorder of glycosylation I that is characterized by a severe encephalopathy with axial hypotonia, abnormal eye movement, pronounced psychomotor retardation, peripheral neuropathy, cerebellar hypoplasia, and retinitis pigmentosa and has material basis in homozygous or compound heterozygous mutation in the gene encoding phosphomannomutase-2 on chromosome 16p13.

Associated genes (7):
- igf1.S (insulin like growth factor 1 S homeolog): marker via orthology, IEA based on IGF1 (Hsa)
- pmm1.S (phosphomannomutase 1 S homeolog): implicated via orthology, IEA based on PMM2 (Hsa)
- igf2.S (insulin like growth factor 2 S homeolog): marker via orthology, IEA based on IGF2 (Hsa)
- igfals.L (insulin like growth factor binding protein acid labile subunit L homeolog): marker via orthology, IEA based on IGFALS (Hsa)
- pmm1.L (phosphomannomutase 1 L homeolog): implicated via orthology, IEA based on PMM2 (Hsa)
- igf2.L (insulin like growth factor 2 L homeolog): marker via orthology, IEA based on IGF2 (Hsa)
- igf1.L (insulin like growth factor 1 L homeolog): marker via orthology, IEA based on IGF1 (Hsa)

Identifier: DOID:0080552
Synonyms: carbohydrate-deficient glycoprotein syndrome type 1A; carbohydrate-deficient glycoprotein syndrome type Ia; CDG1A; CDG Ia; CDGIa; congenital disorder of glycosylation 1a
Parent terms: is a congenital disorder of glycosylation type I; is a autosomal recessive disease
